# PD182430

Organism: Homo sapiens
Source: Probes & Drugs

Targets (4):
- CASP1 (caspase 1): biochemical pActivity 5.05
- CASP3 (caspase 3): biochemical pActivity 5.7; cellular pActivity 5.55
- CASP7 (caspase 7): biochemical pActivity 5.52
- CASP9 (caspase 9): biochemical pActivity 4.92
